Organism: Mus musculus
Source: MSigDB 2026.2.Mm, Mammalian Phenotype Ontology

Members (78):
Adgrg3 Aicda Atm Bach2 Blnk Bst1 Btk Card11 Ccr6 Ccr7 Cd180 Cd19 Cd207 Cd22 Cd40 Cd40lg Cd79a Cd83 Cr2 Cyld Dapp1 Dll1 Dusp22 Ercc6l2 Fcer1g
Fli1 Gimap5 Hoxc4 Hrh1 Ifng Ifngr1 Igha Ighm Igll1 Ikzf1 Ikzf3 Il21r Il2rg Il5ra Itfg2 Klra8 Lig4 Lta Ly86 Map4k3 Mark2 Msh2 Mybl1 Myd88 Nedd4
Nfatc1 Nfkb1 Nfkb2 Nfkbid Nhej1 Pik3ap1 Pik3cd Pitx3 Pou2af1 Prkcb Ptgs2 Rel Rif1 Rnf168 Rnf8 Sh2d1a Sh2d3c Sh3bp2 Sppl2a Stat6 Tarm1 Tirap Tnf Tnfrsf13c Tnfrsf9
Ung Vav1 Vav2

Set: MP_DECREASED_IGG3_LEVEL
less than normal immunoglobulin class G3 level
Exact source: MP:0008498
